Gene list: CCDC144C-like, coiled-coil domain
Species: Homo sapiens
Database: Enrichr library InterPro Domains 2019
Set type: genes whose proteins contain a domain or belong to a family
Resource: https://www.ebi.ac.uk/interpro/

Genes (26):
ANKRD36 POTED POTEF POTEI ANKRD30A ANKRD36C ANKRD30B ANKRD20A4P CCDC144CP POTEE POTEJ POTEB2 ANKRD18A CCDC144A ANKRD20A8P ANKRD20A12P POTEB ANKRD36BP1 ANKRD20A2P ANKRD26 ANKRD20A1 ANKRD36B POTEB3 ANKRD62 ANKRD18B
ANKRD20A3P
